Gene set: TG(18:0/14:0/18:1(11Z))[iso6]
Species: Homo sapiens
Database: Harmonizome dataset HMDB Metabolites of Enzymes
Link: http://www.hmdb.ca/metabolites/HMDB10428
Set type: metabolite
Association: protein-metabolite associations by manual literature curation
Measurement: association by literature curation

Genes (26):
APOC2, CEL, CES1, DGAT1, DGAT2, GPAT3, LIPC, LIPE, LIPF, LIPG, LPL, MGLL, MOGAT1, MOGAT2, MOGAT3, MTTP, P4HB, PLB1, PLIN4, PNLIP, PNLIPRP1, PNLIPRP2, PNLIPRP3, PNPLA2, PNPLA3,
PNPLA4
